glycosphingolipid metabolic process
Mus musculus, Gene Ontology annotations

The chemical reactions and pathways involving glycosphingolipids, any compound with residues of sphingoid and at least one monosaccharide.

Identifier: GO:0006687
Synonyms: glycosphingolipid metabolism
Parent terms: is a glycolipid metabolic process; is a sphingolipid metabolic process
Child terms with annotated genes: ganglioside metabolic process (30); globoside metabolic process (4); glycosylceramide metabolic process (15); glycosphingolipid biosynthetic process (39); glycosphingolipid catabolic process (15)
Aspect: biological process
Evidence codes: IEA electronic annotation; IMP mutant phenotype; ISO sequence orthology; ISS sequence or structural similarity

Genes annotated directly (9):
- Abca2 (ATP-binding cassette, sub-family A member 2): involved in, IMP PMID:17488728
- St6galnac6 (ST6 (alpha-N-acetyl-neuraminyl-2,3-beta-galactosyl-1,3)-N-acetylgalactosaminide alpha-2,6-sialyltransferase 6): involved in, ISO
- St6galnac3 (ST6 (alpha-N-acetyl-neuraminyl-2,3-beta-galactosyl-1,3)-N-acetylgalactosaminide alpha-2,6-sialyltransferase 3): involved in, IEA; ISO
- Crem (cAMP responsive element modulator): acts upstream of or within, IMP (occurs in testis) PMID:18308723
- B4galnt1 (beta-1,4-N-acetyl-galactosaminyl transferase 1): acts upstream of or within, IMP (occurs in testis) PMID:18308723 | involved in, ISS; ISO
- Hexb (hexosaminidase B): acts upstream of or within, IMP (occurs in liver) PMID:8789434; IMP (occurs in brain) PMID:8789434
- Bax (BCL2-associated X protein): acts upstream of or within, IMP (occurs in testis) PMID:18308723
- Kit (Kit proto-oncogene receptor tyrosine kinase): acts upstream of or within, IMP (occurs in male germ cell; occurs in testis) PMID:18308723
- Map7 (microtubule-associated protein 7): acts upstream of or within, IMP (occurs in testis) PMID:18308723

Further genes annotated to more specific terms (54):
- A3galt2 (alpha 1,3-galactosyltransferase 2)
- A4galt (alpha 1,4-galactosyltransferase)
- Arsa (arylsulfatase A)
- B3galt1 (UDP-Gal:betaGlcNAc beta 1,3-galactosyltransferase, polypeptide 1)
- B3galt2 (UDP-Gal:betaGlcNAc beta 1,3-galactosyltransferase, polypeptide 2)
- B3galt4 (UDP-Gal:betaGlcNAc beta 1,3-galactosyltransferase, polypeptide 4)
- B4galt3 (UDP-Gal:betaGlcNAc beta 1,4-galactosyltransferase, polypeptide 3)
- B4galt4 (UDP-Gal:betaGlcNAc beta 1,4-galactosyltransferase, polypeptide 4)
- B4galt5 (UDP-Gal:betaGlcNAc beta 1,4-galactosyltransferase, polypeptide 5)
- B4galt6 (UDP-Gal:betaGlcNAc beta 1,4-galactosyltransferase, polypeptide 6)
- Cers2 (ceramide synthase 2)
- Cln6 (ceroid-lipofuscinosis, neuronal 6)
- Degs1 (delta 4-desaturase, sphingolipid 1)
- Degs1l (delta 4-desaturase, sphingolipid 1 like)
- Fa2h (fatty acid 2-hydroxylase)
- Fut4 (fucosyltransferase 4)
- Fut9 (fucosyltransferase 9)
- Gal3st1 (galactose-3-O-sulfotransferase 1)
- Galc (galactosylceramidase)
- Gba1 (glucosylceramidase beta 1)
- Gba2 (glucosidase beta 2)
- Gbgt1 (globoside alpha-1,3-N-acetylgalactosaminyltransferase 1)
- Gla (galactosidase, alpha)
- Glb1 (galactosidase, beta 1)
- Gm2a (GM2 ganglioside activator protein)
- Gm6993 (predicted gene 6993)
- Hexa (hexosaminidase A)
- Itgb8 (integrin beta 8)
- Kdsr (3-ketodihydrosphingosine reductase)
- Lct (lactase)
- Naglu (alpha-N-acetylglucosaminidase (Sanfilippo disease IIIB))
- Neu1 (neuraminidase 1)
- Neu2 (neuraminidase 2)
- Neu3 (neuraminidase 3)
- Neu4 (sialidase 4)
- Plekha8 (pleckstrin homology domain containing A8)
- Psap (prosaposin)
- Sptlc1 (serine palmitoyltransferase, long chain base subunit 1)
- Sptlc2 (serine palmitoyltransferase, long chain base subunit 2)
- Sptssa (serine palmitoyltransferase, small subunit A)
- St3gal1 (ST3 beta-galactoside alpha-2,3-sialyltransferase 1)
- St3gal2 (ST3 beta-galactoside alpha-2,3-sialyltransferase 2)
- St3gal3 (ST3 beta-galactoside alpha-2,3-sialyltransferase 3)
- St6galnac1 (ST6 (alpha-N-acetyl-neuraminyl-2,3-beta-galactosyl-1,3)-N-acetylgalactosaminide alpha-2,6-sialyltransferase 1)
- St6galnac4 (ST6 (alpha-N-acetyl-neuraminyl-2,3-beta-galactosyl-1,3)-N-acetylgalactosaminide alpha-2,6-sialyltransferase 4)
- St6galnac5 (ST6 (alpha-N-acetyl-neuraminyl-2,3-beta-galactosyl-1,3)-N-acetylgalactosaminide alpha-2,6-sialyltransferase 5)
- St8sia2 (ST8 alpha-N-acetyl-neuraminide alpha-2,8-sialyltransferase 2)
- St8sia3 (ST8 alpha-N-acetyl-neuraminide alpha-2,8-sialyltransferase 3)
- St8sia4 (ST8 alpha-N-acetyl-neuraminide alpha-2,8-sialyltransferase 4)
- St8sia5 (ST8 alpha-N-acetyl-neuraminide alpha-2,8-sialyltransferase 5)
- St8sia6 (ST8 alpha-N-acetyl-neuraminide alpha-2,8-sialyltransferase 6)
- Tm9sf2 (transmembrane 9 superfamily member 2)
- Ugcg (UDP-glucose ceramide glucosyltransferase)
- Ugt8a (UDP galactosyltransferase 8A)
